Relations of Homo sapiens UGT2A3 in MSigDB transcription factor motif sets, through Pathway Commons

UGT2A3 has its expression controlled by HNF1A.